microRNA set: Leukemia acute myelogenous
Species: Homo sapiens
Database: miEAA, MNDR precursor

microRNAs (52):
- hsa-mir-20a
- hsa-mir-29b-1
- hsa-mir-454
- hsa-mir-181b-1
- hsa-mir-99a
- hsa-mir-378a
- hsa-mir-29a
- hsa-mir-302b
- hsa-mir-202
- hsa-mir-126
- hsa-mir-107
- hsa-mir-342
- hsa-mir-302a
- hsa-mir-181a-1
- hsa-mir-339
- hsa-mir-99b
- hsa-mir-15a
- hsa-mir-15b
- hsa-mir-25
- hsa-mir-149
- hsa-mir-106b
- hsa-mir-19b-1
- hsa-mir-223
- hsa-mir-33a
- hsa-mir-18a
- hsa-mir-101-1
- hsa-mir-96
- hsa-mir-93
- hsa-mir-16-1
- hsa-mir-302c
- hsa-mir-16-2
- hsa-mir-23a
- hsa-let-7f-1
- hsa-mir-19b-2
- hsa-mir-145
- hsa-mir-663a
- hsa-let-7d
- hsa-mir-199b
- hsa-mir-106a
- hsa-let-7a-3
- hsa-mir-660
- hsa-mir-17
- hsa-let-7c
- hsa-mir-135a-1
- hsa-mir-191
- hsa-mir-125a
- hsa-mir-27a
- hsa-mir-143
- hsa-let-7f-2
- hsa-mir-575
- hsa-mir-373
- hsa-mir-98
